Organism: Homo sapiens
Source: Enrichr library Rare Diseases AutoRIF Gene Lists
Set type: genes associated with a disease
Resource: https://amp.pharm.mssm.edu/geneshot/

Genes (49):
- SMO (smoothened, frizzled class receptor)
- MYCN (MYCN proto-oncogene, bHLH transcription factor)
- BOC (BOC cell adhesion associated, oncogene regulated)
- ZNF263 (zinc finger protein 263)
- GLI1 (GLI family zinc finger 1)
- SHH (sonic hedgehog signaling molecule)
- SIX3 (SIX homeobox 3)
- GLI3 (GLI family zinc finger 3)
- ZIC3 (Zic family zinc finger 3)
- KIF27 (kinesin family member 27)
- TBX1 (T-box transcription factor 1)
- MBP (myelin basic protein)
- C2 (complement C2)
- RAB23 (RAB23, member RAS oncogene family)
- CD46 (CD46 molecule)
- SOX2 (SRY-box transcription factor 2)
- GCK (glucokinase)
- RPGRIP1L (RPGRIP1 like)
- KIT (KIT proto-oncogene, receptor tyrosine kinase)
- MKKS (MKKS centrosomal shuttling protein)
- HIP1 (huntingtin interacting protein 1)
- CCM2 (CCM2 scaffold protein)
- KIF7 (kinesin family member 7)
- GLI2 (GLI family zinc finger 2)
- HCN3 (hyperpolarization activated cyclic nucleotide gated potassium channel 3)
- IKZF1 (IKAROS family zinc finger 1)
- SAP18 (Sin3A associated protein 18)
- MID1 (midline 1)
- MAPT (microtubule associated protein tau)
- ATOH1 (atonal bHLH transcription factor 1)
- MSC (musculin)
- GAL (galanin and GMAP prepropeptide)
- PTCH1 (patched 1)
- JAG1 (jagged canonical Notch ligand 1)
- DHCR7 (7-dehydrocholesterol reductase)
- TRPM2 (transient receptor potential cation channel subfamily M member 2)
- OFD1 (OFD1 centriole and centriolar satellite protein)
- CHD7 (chromodomain helicase DNA binding protein 7)
- SRY (sex determining region Y)
- WNT11 (Wnt family member 11)
- GAS1 (growth arrest specific 1)
- IFT38 (intraflagellar transport 38)
- HP (haptoglobin)
- RET (ret proto-oncogene)
- POLE (DNA polymerase epsilon, catalytic subunit)
- ZIC2 (Zic family zinc finger 2)
- UBR5 (ubiquitin protein ligase E3 component n-recognin 5)
- SIX2 (SIX homeobox 2)
- POMC (proopiomelanocortin)

Set: Pallister-Hall syndrome
